synovial sarcoma
Xenopus tropicalis, Alliance of Genome Resources disease annotations

A synovium cancer which develops in the synovial membrane of the joints.

Identifier: DOID:5485
Synonyms: synovial sarcomas; Synovioma; synoviomas
Parent terms: is a sarcoma; is a synovium cancer; is a Connective Tissue Neoplasms
Evidence codes: IEA electronic annotation

Associated genes (2):
- ss18 (synovial sarcoma translocation, chromosome 18): implicated via orthology, IEA based on SS18 (Hsa)
- smarcb1 (SWI/SNF related BAF chromatin remodeling complex subunit B1): marker via orthology, IEA based on SMARCB1 (Hsa)
